Organism: Sus scrofa
Source: Gene Ontology annotations
Aspect: molecular function
Evidence codes: IBA biological aspect of ancestor

Genes annotated directly (1):
- MAPK9: enables, IBA

GO term: JUN kinase activity
Catalysis of the reaction: JUN + ATP = JUN phosphate + ADP. This reaction is the phosphorylation and activation of members of the JUN family, a gene family that encodes nuclear transcription factors.
Identifier: GO:0004705
Synonyms: JNK
Parent terms: is a MAP kinase activity
